Organism: Sus scrofa
Source: Gene Ontology annotations
Aspect: biological process
Evidence codes: IEA electronic annotation

Genes annotated directly (1):
- YBX1 (Y-box binding protein 1): involved in, IEA

GO term: miRNA transport
The directed movement of microRNA (miRNA) into, out of or within a cell, or between cells, or within a multicellular organism by means of some agent such as a transporter or pore.
Identifier: GO:1990428
Synonyms: microRNA transport
Parent terms: is a RNA transport
